INO80-AS1
Homo sapiens, Enrichr library lncHUB lncRNA Co-Expression

Set type: genes whose expression correlates most with the named gene across public RNA-seq samples
Resource: https://amp.pharm.mssm.edu/lnchub/

Genes (100):
- DDX21 (DExD-box helicase 21)
- URB2 (URB2 ribosome biogenesis homolog)
- ASXL2 (ASXL transcriptional regulator 2)
- ZNF619 (zinc finger protein 619)
- DDX46 (DEAD-box helicase 46)
- RREB1 (ras responsive element binding protein 1)
- NPAT (nuclear protein, coactivator of histone transcription)
- SPEN (spen family transcriptional repressor)
- CREBBP (CREB binding lysine acetyltransferase)
- RC3H2 (ring finger and CCCH-type domains 2)
- BAZ2A (bromodomain adjacent to zinc finger domain 2A)
- PKD2L2 (polycystin 2 like 2, transient receptor potential cation channel)
- KIAA0586 (KIAA0586)
- SRCAP (Snf2 related CREBBP activator protein)
- BOD1L1 (biorientation of chromosomes in cell division 1 like 1)
- SP2 (Sp2 transcription factor)
- EP300 (EP300 lysine acetyltransferase)
- ZFP91 (ZFP91 zinc finger protein, atypical E3 ubiquitin ligase)
- UBR4 (ubiquitin protein ligase E3 component n-recognin 4)
- SRRM2 (serine/arginine repetitive matrix 2)
- UBN1 (ubinuclein 1)
- GMCL2 (germ cell-less 2, spermatogenesis associated)
- ZSCAN29 (zinc finger and SCAN domain containing 29)
- CCDC18 (coiled-coil domain containing 18)
- CSNK1G1 (casein kinase 1 gamma 1)
- OTUD4 (OTU deubiquitinase 4)
- ARHGAP19-SLIT1 (ARHGAP19-SLIT1 readthrough (NMD candidate))
- ANAPC1 (anaphase promoting complex subunit 1)
- ZC3HAV1 (zinc finger CCCH-type containing, antiviral 1)
- HCFC1 (host cell factor C1)
- TAF1L (TATA-box binding protein associated factor 1 like)
- AP4E1 (adaptor related protein complex 4 subunit epsilon 1)
- DCAF1 (DDB1 and CUL4 associated factor 1)
- ZFP91-CNTF (ZFP91-CNTF readthrough (NMD candidate))
- NUP153 (nucleoporin 153)
- MIDEAS (mitotic deacetylase associated SANT domain protein)
- HEATR5B (HEAT repeat containing 5B)
- UBR1 (ubiquitin protein ligase E3 component n-recognin 1)
- TRAPPC10 (trafficking protein particle complex subunit 10)
- CNOT1 (CCR4-NOT transcription complex subunit 1)
- POLR1A (RNA polymerase I subunit A)
- GCN1 (GCN1 activator of EIF2AK4)
- FOXO3B (forkhead box O3B)
- TMPPE (transmembrane protein with metallophosphoesterase domain)
- USP8 (ubiquitin specific peptidase 8)
- PRDM10 (PR/SET domain 10)
- KMT2D (lysine methyltransferase 2D)
- ZNF236 (zinc finger protein 236)
- ZNF592 (zinc finger protein 592)
- HUWE1 (HECT, UBA and WWE domain containing E3 ubiquitin protein ligase 1)
- TSNAX-DISC1 (TSNAX-DISC1 readthrough (NMD candidate))
- ZBED4 (zinc finger BED-type containing 4)
- ZNF142 (zinc finger protein 142)
- TAF1 (TATA-box binding protein associated factor 1)
- FBXL18 (F-box and leucine rich repeat protein 18)
- KNL1 (kinetochore scaffold 1)
- PRPF8 (pre-mRNA processing factor 8)
- SMG1 (SMG1 nonsense mediated mRNA decay associated PI3K related kinase)
- ADNP2 (ADNP homeobox 2)
- KIF20B (kinesin family member 20B)
- PRR14L (proline rich 14 like)
- CSNK2A3 (casein kinase 2 alpha 3)
- SPG11 (SPG11 vesicle trafficking associated, spatacsin)
- ANKRD17 (ankyrin repeat domain 17)
- FAM120A2P (family with sequence similarity 120A2, pseudogene)
- B3GALT9 (beta-1,3-galactosyltransferase 9)
- RBM27 (RNA binding motif protein 27)
- NCOR1 (nuclear receptor corepressor 1)
- EP400 (E1A binding protein p400)
- NUP188 (nucleoporin 188)
- FANCM (FA complementation group M)
- NSD1 (nuclear receptor binding SET domain protein 1)
- GANC (glucosidase alpha, neutral C)
- WRN (WRN RecQ like helicase)
- CHAMP1 (chromosome alignment maintaining phosphoprotein 1)
- ZZEF1 (zinc finger ZZ-type and EF-hand domain containing 1)
- LARP1 (La ribonucleoprotein 1, translational regulator)
- FAM120A (family with sequence similarity 120 member A)
- DDI2 (DDI proteasomal shuttling factor 2)
- AQR (aquarius intron-binding spliceosomal factor)
- CLSPN (claspin)
- PBRM1 (polybromo 1)
- NUP98 (nucleoporin 98 and 96 precursor)
- GPATCH8 (G-patch domain containing 8)
- EIF3A (eukaryotic translation initiation factor 3 subunit A)
- INO80 (INO80 complex ATPase subunit)
- BLTP3A (bridge-like lipid transfer protein family member 3A)
- XPO4 (exportin 4)
- ZNF609 (zinc finger protein 609)
- TRPM7 (transient receptor potential cation channel subfamily M member 7)
- GNL3L (G protein nucleolar 3 like)
- PDPK1 (3-phosphoinositide dependent protein kinase 1)
- IREB2 (iron responsive element binding protein 2)
- BRCA1 (BRCA1 DNA repair associated)
- SEC24B (SEC24 homolog B, COPII component)
- RNF111 (ring finger protein 111)
- ELF1 (E74 like ETS transcription factor 1)
- RFX7 (regulatory factor X7)
- SON (SON DNA and RNA binding protein)
- TGFBRAP1 (transforming growth factor beta receptor associated protein 1)
